Organism: Mus musculus
Source: Enrichr library miRTarBase 2017
Set type: experimentally supported targets of a microRNA
Resource: http://mirtarbase.mbc.nctu.edu.tw/

Genes (219):
Abcc9, Acer1, Aco1, Acot2, Adat1, Afap1, Agl, Airim, Ajuba, Akap8, Alkbh5, Apod, Arhgap19, Azi2, B4galnt2, Bace1, Bace2, Birc5, Bpnt1, Btn2a2, C12ORF65, C5ar2, C8ORF44-SGK3, Ca8, Cacna2d2,
Cbfa2t2, Cbln3, Ccdc116, Ccdc127, Ccdc157, Cd2bp2, Cd93, Cdan1, Cdk7, Cdnf, Cdr2l, Cds2, Cep170b, Cep72, Chml, Clns1a, Cnnm3, Commd8, Crkl, Cwc25, Ddhd2, Decr2, Dffb, Dis3l, Dnajc18,
Dnase2a, Dqx1, Dync1li1, Dync1li2, Dynll1, Dzip1l, Efr3b, Elovl7, Epb42, Ercc6, Exoc8, Exosc4, Fadd, Fbxo43, Fitm2, Fnip2, Fstl5, Gal3st3, Galnt13, Gata5, Gdpgp1, Ggcx, Git2, Gk5, Gls,
Glt8d1, Gngt1, Gnl3l, Gpr157, H2az2, Helb, Hmgb2, Hnrnpc, Homer2, Hsd17b7, Ift56, Igf1r, Isg20l2, Kalrn, Kcnk6, KIAA1551, Kif15, Sco1, Knop1, Ldlrad2, Limd2, Lpar3, Lrrc58, Luc7l2, Man2a2,
Mapre1, Mbd4, Mcm5, Mdc1, Med18, Mga, Mmachc, Mmp8, Mrpl35, Mrpl40, Mrtfb, Mtcl2, Mzt1, Ncf2, Neu3, Nkiras1, Nmrk2, Noc4l, Nol10, Nop16, Nos3, Npat, Nploc4, Nrcam, Osbpl8,
Ostf1, Oxsm, Pctp, Pde4c, Pdxk, Pfas, Pin1, Piwil1, Plau, Plin3, Pnpla3, Polr1b, Polr2l, Polr3gl, Ppm1k, Prdm9, Psmb11, Ptk6, Ptp4a3, Rab11b, Rab39a, Rac2, Ranbp3l, Rasl12, Rbfox2,
Rbm11, Rbm34, Rbms2, Rheb, Rigi, Rmi2, Rnd1, Ro60, Rrp1b, Scn2b, Senp5, Sfxn2, Sgms2, Siah2, Siral2, Slc11a2, Slc15a1, Slc25a42, Slc25a51, Slc28a3, Slc2a4, Slc3a2, Smad9, Smco1, Spib,
Sppl2a, Stxbp5l, Supt7l, Svopl, Syt12, Syt15, Tapbp, Tbl1xr1, Tbx20, Tfb2m, Tgm3, Thap2, Tigd3, Tln2, Tmem44, Tmx4, Tnf, TNFRSF10A, Trim36, Trmt10a, Trub1, Tspan13, Tspan31, Ttc19, Ttc23,
Ttll1, Tubb4a, Vamp3, Vdr, Xkr8, Xpr1, Zbtb8b, Zdhhc3, Zfp365, Zfp382, Zfp830, Zmat3, ZNF23, ZNF3, ZNF444, ZNF446, ZNF558, ZNF778, ZNF780B

Gene set: mmu-miR-298-5p
